Organism: Drosophila melanogaster
Source: FlyBase gene groups

Members (4):
- sgg (shaggy)
- CkIalpha (Casein kinase Ialpha)
- Axn (Axin)
- Apc2 (Adenomatous polyposis coli 2)

Gene group: Beta catenin destruction complex apc2 variant (DES-C2)
Identifier: FBgg0001809
Parent terms: subgroup of Beta catenin destruction complexes (DES)
